# CENTRAL NERVOUS SYSTEM DISEASE

Organism: Homo sapiens
Source: Enrichr library Jensen DISEASES Experimental 2025
Set type: genes associated with a disease
Resource: http://diseases.jensenlab.org/

Genes (1178):
ABCB8, ABCC9, ABCG5, ABCG8, ABHD14A, ABHD14B, ABI3, ACAD10, ACE, ACP1, ACRBP, ACSM4, ACTN1, ACTR5, ACTRT3, ADAM10, ADAMTS1, ADCYAP1, ADGRB3, ADGRD1, ADIPOR1, ADORA1, ADPGK, AGAP3, AGAP5,
AKAP6, AKT3, ALCAM, ALDH2, ALKAL2, AMFR, AMPD2, ANAPC11, ANK2, ANKAR, ANKHD1, ANKLE2, ANKRD44, ANXA4, AOC1, AOPEP, AP5Z1, APBB1, APBB3, APOBEC2, APOC1, APOC2, APOC4, APOE, ARCN1,
ARFRP1, ARHGAP32, ARHGAP40, ARHGEF16, ARHGEF39, ARHGEF40, ARL4C, ARMC6, ARMS2, ARNT2, ARPC5L, ARSJ, AS3MT, ASB3, ASIC3, ASNSD1, ASPRV1, ASPSCR1, ASS1, ASTN2, ASXL3, ATAD2B, ATF6B, ATG4B, ATG9B,
ATIC, ATP1B2, ATP2B1, ATP2C1, ATP5F1C, ATP6V1F, ATP8B2, ATRNL1, ATXN1, ATXN2, B4GALNT2, BAIAP2L2, BAZ2B, BBIP1, BBS4, BCAM, BCAR1, BCL11B, BDNF, BET1L, BFSP1, BGLAP, BIN1, BLM, BNIP1,
BOLL, BORCS5, BORCS7, BORCS8, BPI, BRAP, BTBD9, BTNL2, BTRC, C10orf143, C12orf71, C17orf107, C19orf38, C20orf203, C22orf42, C2orf80, C4A, C4B, C8B, C9orf72, CA10, CA9, CACHD1, CACNB2, CADM1,
CALU, CAMK1G, CAMK2D, CAMK2G, CAMSAP2, CAMTA1, CAMTA2, CARD18, CARF, CARM1, CAV1, CAV2, CAVIN3, CBLC, CBX1, CCDC122, CCDC136, CCDC141, CCDC148, CCDC167, CCDC171, CCDC71L, CCDC92, CCKBR, CCND2,
CCT3, CD14, CD163, CD163L1, CD4, CD68, CDC123, CDC50A, CDC5L, CDCA3, CDH4, CDK15, CDK5, CDK5RAP3, CDKAL1, CDKN1A, CDKN1C, CDKN2A, CDKN2B, CDKN2C, CELF1, CENPA, CENPX, CEP128, CER1,
CFAP47, CFDP1, CH25H, CHCHD1, CHD4, CHFR, CHRM3, CHRNA1, CHRNA3, CHRNA5, CHRNB1, CHRNE, CHST6, CIB4, CITED1, CKS1B, CLDN11, CLEC4C, CLIC6, CLK2, CLPTM1, CLPTM1L, CLRN1, CLU, CMAS,
CMIP, CMTR1, CNEP1R1, CNGA4, CNNM2, CNTNAP5, COL4A1, COL4A2, COLGALT1, COMMD7, COPS5, COPS7A, COPZ2, COX7A2, CPNE5, CR1, CR1L, CR2, CRACR2A, CRAMP1, CRBN, CREB3, CREBL2, CRTAC1, CRYGA,
CRYGB, CRYGC, CRYGD, CTNNA3, CTPS1, CTRB1, CTRB2, CUL4A, CYB561, CYB5R1, CYP20A1, CYP21A2, CYP4V2, CYTL1, CYYR1, D2HGDH, DAB1, DCAF12L2, DCAF5, DCAF7, DCDC2C, DCXR, DEFA1, DEFA4, DEFA6,
DEFB1, DEFB112, DEMA1, DENND3, DHTKD1, DHX15, DIAPH3, DLC1, DMAC1, DMBT1, DMRTA1, DNAH10, DNAH2, DNM2, DPM3, DPT, DPYS, DRAM1, DSCAM, DTYMK, DUS1L, DUSP16, DUSP18, DUT, DXO,
DYNC1H1, DYNC2LI1, DYNLRB2, DYRK1A, EBF3, ECHDC3, EDNRA, EFNB3, EGFR, EIF4A1, EIF4E3, EIF4EBP3, ENO3, ENOX1, ENTPD8, EPB41L3, EPHA7, EPHX2, EPS15, EPS8L3, ERCC6L, ESR2, ETFA, EXD3, EXOC6,
EXT1, F11, FAF1, FAM110C, FAM114A1, FAM114A2, FAM117B, FAM13B, FAM181B, FAM20C, FAM221B, FASN, FASTK, FBN1, FDPS, FERD3L, FES, FGA, FGB, FGD5, FGD6, FGF11, FGF18, FGF23, FGG,
FHIT, FHL5, FIGN, FILIP1, FKBP7, FKBPL, FLAD1, FLI1, FLNC, FLT1, FMO1, FMO4, FN1, FNDC11, FOXF2, FOXK1, FOXQ1, FREM1, FRMD4A, FUBP3, FURIN, FXR2, FZD7, GABRA2, GABRG1,
GAL3ST1, GAL3ST2, GALNT4, GAPDH, GBA2, GCFC2, GFER, GIN1, GJA5, GJA8, GLMP, GLS, GLTPD2, GMCL1, GMEB2, GMPR, GMPS, GNAI3, GNAO1, GNAT2, GNB3, GNGT2, GOLGA1, GOLGA3, GORAB,
GOSR2, GP1BA, GPR139, GPR162, GPR25, GPR27, GPR62, GPRC5B, GPS1, GRIA1, GRIA4, GRM3, GRM8, GRTP1, GSDMC, GSTM1, GSTM2, GSTM3, GSTM4, GSTM5, HACE1, HBA2, HBM, HBZ, HCN3,
HCN4, HDAC8, HDAC9, HDDC3, HEATR3, HELZ2, HHEX, HINT2, HLA-A, HLA-DOB, HLA-DQA1, HLA-DQA2, HLA-DQB2, HLA-DRA, HLA-DRB1, HLA-DRB5, HLA-G, HMCN2, HNRNPC, HOXB13, HOXB3, HOXB4, HOXB5, HOXB6, HOXB7,
HOXB8, HOXB9, HS3ST6, HSF5, HTR3A, HTRA1, HYKK, ICA1L, IDE, IDH1, IFFO1, IFIT2, IFIT3, IFITM1, IFITM2, IFITM3, IFITM5, IFNA1, IFNA13, IFNA2, IFNA5, IFNA6, IFNA8, IFNK, IFT140,
IFT20, IFT46, IGF1R, IGF2BP2, IGSF11, IK, IL6R, ILRUN, INA, INAVA, ING4, ING5, IQCF1, IQCF2, IQCF3, IQCF5, IQCK, IREB2, IRF1, IRX4, ISL2, ITGA9, ITIH2, JAK1, JCAD,
JPH3, JPT2, KANK2, KAZN, KCNAB1, KCNH2, KCNH6, KCNJ1, KCNJ5, KCNJ6, KCNJ8, KCNK13, KCNK3, KCNMA1, KCNN2, KCNN3, KCNQ1, KCP, KDM4B, KIAA1614, KIAA1755, KIAA2012, KIF11, KIN, KL,
KLF12, KLHL29, KLHL9, KLKB1, KMT2A, KNOP1, KPTN, KRTAP10-1, KRTAP10-2, KRTAP11-1, KRTAP21-1, KRTAP21-2, KRTAP21-3, KRTAP7-1, KRTAP8-1, KRTCAP2, KSR2, LAG3, LAMB3, LAMP1, LDLR, LIME1, LINGO1, LINGO2, LIPA,
LKAAEAR1, LMBRD1, LMF1, LMNA, LMO1, LMX1B, LOXL4, LPA, LPAR5, LPO, LRAT, LRATD1, LRIG1, LRMDA, LRP1, LRPPRC, LRRC3, LRRC31, LRRC34, LRRC37A2, LRRC45, LRRIQ4, LRRN2, LRRTM3, LRRTM4,
MADD, MAF, MAFG, MAML2, MAN2A2, MAP1S, MAP2K5, MAPK8IP3, MAPKAPK5, MARS2, MATN1, MCMDC2, MDFIC2, MDGA1, MDM4, MED12L, MED22, MED30, MEF2B, MEIOB, MEIS1, MEIS3, MGMT, MICALL2, MINDY2,
MINK1, MISO1, MLF2, MLLT10, MMP1, MMP10, MMP12, MMP13, MMP20, MMP27, MMP3, MMP8, MOB3B, MOBP, MPDU1, MPG, MPO, MR1, MRPL19, MRPL36, MSMP, MSRB1, MTAP, MTMR2, MTMR3,
MTMR7, MTMR9, MTX1, MUC1, MUSTN1, MXD1, MYADML2, MYBPC3, MYEOV, MYNN, MYO1A, MYOC, MYOCOS, MYOG, MYOZ1, MYSM1, MYT1, NAB1, NAB2, NANOG, NANOGNB, NAPA, NAT2, NBAS, NBEAL1,
NCAN, NCAPD2, NCOR2, NDRG2, NDST2, NDST3, NDST4, NDUFA10, NDUFA12, NDUFA2, NDUFB10, NDUFS6, NECTIN2, NEGR1, NELFB, NEMP1, NEMP2, NEO1, NEU4, NEURL1, NFE2L1, NFYA, NIBAN3, NINJ2, NKX2-5,
NLGN1, NLGN2, NLK, NLRP6, NME5, NNMT, NOC3L, NOL4, NOL4L, NOP2, NOS1, NOS3, NOTUM, NOXA1, NOXO1, NPAS2, NPAS3, NPB, NPBWR2, NPM1, NPR2, NPRL3, NPW, NR2C1, NR2C2,
NR2C2AP, NR6A1, NRARP, NRIP1, NSMF, NSUN6, NT5C2, NTHL1, NUDT5, NUP37, NXPE2, NXPH4, NYAP2, OARD1, OBP2B, OLFML2A, OMA1, OPCML, OPN1SW, OR5AU1, OSBPL9, P3H3, P4HA2, PAM, PAN3,
PAPOLB, PAQR6, PARD3, PARN, PARP3, PARPBP, PBXIP1, PCBP4, PCDH7, PCID2, PCMTD2, PCSK2, PCYT1B, PCYT2, PDCD1, PDCD4, PDE3A, PDE9A, PDLIM4, PES1, PFN1, PGAM5, PGGHG, PHACTR1, PHF20,
PHLDB1, PHOSPHO1, PHTF2, PIANP, PICK1, PIK3C2B, PIK3CG, PIK3R4, PIKFYVE, PIN4, PITPNA, PITX2, PJVK, PKD2L2, PKHD1, PKLR, PKP4, PLA2G6, PLAU, PLCE1, PLCG2, PLCH1, PLCL1, PLD2, PLEKHA1,
PLEKHA3, PLEKHH2, PLG, PLRG1, PLXNA2, PMCH, PMF1, PMVK, PNPLA7, PNPO, POC1B, POFUT4, POLA1, POLDIP2, POLR2A, POLR2F, POLR3B, POLR3K, POU4F2, POU6F2, PPARGC1A, PPFIA4, PPIP5K2, PPP1R16B, PPP1R42,
PPP2R5C, PPT2, PRAC1, PRAC2, PRC1, PRDM16, PRDM2, PRKRA, PRMT8, PRND, PRNP, PROK2, PRPF8, PRR15L, PRRC2C, PRRT1, PRRX1, PSD3, PSMA4, PSMB6, PSMC3, PSMD13, PTCH1, PTK2, PTK2B,
PTMS, PTPRD, PTPRG, PTPRK, PTPRS, PXMP2, PYCR1, PYGO2, QTRT1, R3HCC1L, RAB44, RAC3, RADIL, RAN, RANBP17, RAPSN, RASSF2, RAVER2, RBM20, RBM39, RC3H1, RCCD1, REC114, REELD1, RELB,
RELN, RFC5, RFLNA, RFNG, RFPL2, RFTN2, RFX4, RFXANK, RGP1, RGS19, RHBDF1, RIC8A, RILP, RIMS2, RIN2, RNASE8, RNF144A, RNF151, RNF167, RNF43, ROBO2, ROR1, RP1, RPEL1, RPL35,
RPL3L, RPL7A, RPRD1B, RPRML, RPS2, RPS4X, RPSA, RRP9, RSBN1L, RTEL1, RTP5, RUNX1, RUSC1, SAMD12, SAMD5, SAMD7, SARM1, SASH1, SAT2, SBF2, SCAMP3, SCAPER, SCARA3, SCARF1, SCGB1C1,
SCMH1, SCN1A, SCN9A, SDR42E1, SEBOX, SEC14L3, SEC14L4, SEC14L6, SEC24C, SEC61A2, SEC61G, SEMA4A, SEMA6D, SENP3, SERPINA1, SERPINA10, SERPINA11, SERPINA6, SERPINA9, SERPINC1, SETD3, SF3B1, SFMBT1, SGCZ, SGK3,
SH2B3, SH3BP4, SH3PXD2A, SH3YL1, SHBG, SHC1, SHE, SHMT2, SIRT3, SIRT7, SKAP1, SKIDA1, SKIL, SKOR1, SLC10A7, SLC13A2, SLC16A8, SLC22A3, SLC22A4, SLC22A5, SLC24A3, SLC24A5, SLC25A11, SLC25A26, SLC25A38,
SLC25A42, SLC25A44, SLC26A5, SLC2A14, SLC2A3, SLC2A4RG, SLC32A1, SLC33A1, SLC35A4, SLC35E4, SLC35F6, SLC35G6, SLC37A1, SLC39A12, SLC39A13, SLC40A1, SLC43A2, SLC46A1, SLC47A1, SLC4A2, SLC50A1, SLC5A4, SLC67A1, SLC6A15, SLC6A18,
SLC6A19, SLC7A14, SLC8A2, SLCO1A2, SLCO1B1, SLCO3A1, SLCO4C1, SLCO6A1, SLFNL1, SLK, SMARCA2, SMARCA4, SMG5, SMPD1, SNCAIP, SNRNP25, SNRNP27, SNRPC, SNX11, SOX10, SOX15, SOX17, SOX8, SP2, SP6,
SPAG7, SPAG8, SPATA16, SPC24, SPCS3, SPEM1, SPEM2, SPEM3, SPI1, SQOR, SRA1, SRMS, SRSF3, STARD13, STAT6, STC2, STIMATE, STK32B, STK33, STK38L, STKLD1, STMN3, STMN4, STMND1, STN1,
STX6, SUGP2, SUMF1, SUPT3H, SUPT4H1, SURF1, SURF2, SURF4, SURF6, SUSD1, SV2B, SVIL, SWAP70, SYNE2, SYNGR3, SYNPO2L, TACSTD2, TAF3, TAF4, TANC1, TANC2, TBC1D32, TBC1D5, TBL3, TBX5,
TCEA2, TCF24, TCF7L2, TCN2, TCP11L2, TDP1, TDRD10, TDRD7, TENT4B, TERT, TEX47, TFAP2B, TFAP2D, TGM2, THBS3, THEMIS, TIGAR, TLCD2, TLN1, TLR1, TLR6, TLX3, TM4SF5, TMCO6, TMED1,
TMEM102, TMEM156, TMEM161A, TMEM170A, TMEM183A, TMEM25, TMEM253, TMEM266, TMEM60, TMEM79, TMEM8B, TMEM97, TMOD1, TMUB1, TNFAIP1, TNFRSF6B, TNFSF12, TNFSF13, TNKS, TNXB, TOMM40, TOR4A, TOX3, TP53, TP53AIP1,
TPM2, TRA2B, TRAPPC2B, TREH, TREM2, TREML1, TREML2, TREML4, TRIB2, TRIM32, TRIM35, TRIM36, TRIM46, TRIM66, TRPM2, TRPM3, TSBP1, TSC2, TSHB, TSPAN2, TSPEAR, TSPO2, TSPOAP1, TSTD2, TTC21B,
TTC29, TTC36, TTLL6, TTN, TWIST1, UBE2U, UFL1, UHRF1, ULK4, UNC13A, UNC13C, UNC45A, UNC5B, UNC5CL, UNCX, USP34, USP5, USP54, USP6NL, VAMP4, VEZT, VHLL, VMA12, VMO1, VN1R1,
VPS33B, VPS35L, VPS37A, VRK2, VTI1A, VTN, WASHC3, WDR12, WDR38, WDR81, WDSUB1, WHR1, WIPF1, WNK1, WNT8A, WNT9B, WRAP53, XCL1, XKR5, XKR6, XPR1, YES1, ZBTB14, ZBTB16, ZBTB37,
ZBTB4, ZBTB43, ZBTB46, ZCCHC14, ZEB2, ZFAND3, ZFHX3, ZGPAT, ZNF17, ZNF219, ZNF304, ZNF384, ZNF419, ZNF460, ZNF474, ZNF541, ZNF543, ZNF547, ZNF548, ZNF598, ZNF652, ZNF664, ZNF746, ZNF749, ZNF772,
ZNF777, ZNF804B, ZSWIM8
